Organism: Rattus norvegicus
Source: Gene Ontology annotations
Aspect: biological process
Evidence codes: IEA electronic annotation; IMP mutant phenotype; ISO sequence orthology

Genes annotated directly (3):
- F7 (coagulation factor VII): involved in, IEA; ISO
- Npr2 (natriuretic peptide receptor 2): involved in, IMP PMID:26410366
- Nrp1 (neuropilin 1): involved in, IMP PMID:26410366

Genes annotated directly: involved in, ISO (4):
Il1b, Mir296, F3, Il1r1

Further genes annotated to more specific terms (3):
- Hip1 (huntingtin interacting protein 1)
- Hip1r (huntingtin interacting protein 1 related)
- Src (SRC proto-oncogene, non-receptor tyrosine kinase)

GO term: positive regulation of platelet-derived growth factor receptor signaling pathway
Any process that increases the frequency, rate or extent of the platelet-derived growth factor receptor signaling pathway.
Identifier: GO:0010641
Synonyms: positive regulation of platelet-derived growth factor receptor signalling pathway
Parent terms: is a positive regulation of signal transduction; is a regulation of platelet-derived growth factor receptor signaling pathway
Regulates: positively regulates platelet-derived growth factor receptor signaling pathway
Child terms with annotated genes: positive regulation of platelet-derived growth factor receptor-beta signaling pathway (3)
